Organism: Mus musculus
Source: miEAA, miRTarBase mature

microRNAs (1):
- mmu-miR-297a-5p

microRNA set: Pja1
